# GOBP_REGULATION_OF_SYNAPTIC_TRANSMISSION_GABAERGIC

Organism: Mus musculus
Source: MSigDB 2026.2.Mm, GO biological process

regulation of synaptic transmission, GABAergic

Members (52):
Adora1, Adora2a, Adra1a, Baiap3, Bdnf, Car2, Car7, Cckbr, Cln3, Cnr1, Cnr2, Cntnap2, Cntnap4, Crh, Crhr1, Dbi, Drd2, Drd4, Erbb4, Gabrb3, Grik1, Hap1, Htr1b, Kcnk2, Kif5b,
Kras, Mdga1, Nalcn, Nf1, Nisch, Nlgn1, Nlgn2, Npas4, Nps, Npy5r, Nrxn1, Oprl1, Oxtr, Phf24, Plcl1, Plcl2, Pnoc, Prkce, Pten, Slc38a1, Slc6a1, Stxbp1, Tac1, Tacr1, Usp46,
Zdhhc12, Zdhhc3

Exact source: GO:0032228
